fetal akinesia deformation sequence syndrome 4
Xenopus tropicalis, Alliance of Genome Resources disease annotations

A fetal akinesia deformation sequence that has material basis in homozygous or compound heterozygous mutation in the NUP88 gene on chromosome 17p13.2.

Identifier: DOID:0111379
Synonyms: FADS4; fetal akinesia deformation sequence 4; NUP88-RELATED CONDITION
Parent terms: is a autosomal recessive disease; is a fetal akinesia deformation sequence syndrome
Evidence codes: IEA electronic annotation

Associated genes (1):
- nup88 (nucleoporin 88kDa): implicated via orthology, IEA based on NUP88 (Hsa)
